# Bladder_Rosser09_24genes

Organism: Homo sapiens
Source: GeneSigDB
Tissue: Bladder
Study organism: Human
Platform: affy_U133Plus2
Source paper: PMID 19190164, Table11

Table 2. Annotated differentially expressed genes identified in exfoliated urothelia from 46 cases 

Genes (24):
- AFF1 (ALF transcription elongation factor 1)
- B3GNT3 (UDP-GlcNAc:betaGal beta-1,3-N-acetylglucosaminyltransferase 3)
- CTNNA1 (catenin alpha 1)
- DMBT1 (deleted in malignant brain tumors 1)
- EGLN3 (egl-9 family hypoxia inducible factor 3)
- ERBB2 (erb-b2 receptor tyrosine kinase 2)
- FMO5 (flavin containing dimethylaniline monoxygenase 5)
- GNA14 (G protein subunit alpha 14)
- GNB1 (G protein subunit beta 1)
- GOSR2 (golgi SNAP receptor complex member 2)
- KLF10 (KLF transcription factor 10)
- MGAT1 (alpha-1,3-mannosyl-glycoprotein 2-beta-N-acetylglucosaminyltransferase)
- OSBP2 (oxysterol binding protein 2)
- PART1 (prostate androgen-regulated transcript 1)
- PTPDC1 (protein tyrosine phosphatase domain containing 1)
- PTPN23 (protein tyrosine phosphatase non-receptor type 23)
- SLC2A3 (solute carrier family 2 member 3)
- SNU13 (small nuclear ribonucleoprotein 13)
- SPATA2 (spermatogenesis associated 2)
- TIPE3 (TNF alpha induced protein 8 like 3)
- TLR2 (toll like receptor 2)
- UBXN7 (UBX domain protein 7)
- ZFAND6 (zinc finger AN1-type containing 6)
- ZNF75A (zinc finger protein 75A)
